Set: phosphatidylinositol-3-phosphate binding (GO:0032266)
Species: Caenorhabditis elegans
Database: WormEnrichr library GO Molecular Function GeneRIF Predicted zscore
Set type: genes predicted for the term from their co-expression with genes already linked to it

Genes (200):
athp-2, let-526, him-1, lex-1, trpp-9, clk-2, ing-3, mre-11, lem-4, sam-10, ttc-17, gon-4, sur-2, nte-1, egl-27, sup-17, nhr-20, mes-3, mig-38, npp-14, isw-1, ced-9, zyg-9, sax-7, W04A8.6,
gex-3, icp-1, trcs-2, apc-1, nhl-2, hmp-2, rcor-1, ppm-1.D, ZK688.5, sqv-5, ptc-1, pis-1, F33E11.3, gsox-1, picc-1, trr-1, vps-15, tlk-1, apr-1, K09E3.7, wnk-1, pod-1, wdr-5.3, cpt-1, dpy-28,
supr-1, rin-1, cnk-1, tsct-2, glp-1, znf-236, zfp-1, unc-40, skn-1, bltp-2, nos-1, snx-27, gei-17, ikke-1, unc-71, osta-3, hrpu-1, C32D5.10, meg-2, maco-1, Y77E11A.7, dhhc-8, mcd-1, snf-6, par-3,
vab-1, T28B11.1, met-2, gldi-3, fnip-2, daf-1, F26F2.7, pqn-59, W05H9.2, lin-13, smk-1, dom-3, tres-1, rskn-1, swsn-7, D1044.6, let-711, R09F10.3, ama-1, npp-6, baz-2, npp-3, mys-2, ZK524.4, K10C3.4,
pqn-20, F53C11.5, sas-1, dcap-2, kin-4, athp-1, M01B12.4, ubr-5, ints-2, magi-1, vps-50, ztf-8, tasp-1, K03H1.11, ztf-20, M106.2, zyg-11, npp-10, lin-36, noca-1, B0511.12, ani-1, dip-2, unc-34, memi-1,
pig-1, lst-6, M04F3.5, slfl-5, cls-3, C50F2.2, xpo-1, cam-1, aap-1, mel-28, dock-11, tra-2, allo-1, lem-3, sel-5, C50B6.3, pup-2, rig-4, Y50D7A.8, tbc-20, dgk-4, F56C9.10, pole-1, fcho-1, attf-3,
unc-26, emb-5, mes-1, gld-3, daf-2, let-765, F26G1.1, mip-2, usip-1, Y119C1A.1, sumv-1, crml-1, mcm-2, spr-5, csk-1, nfi-1, jmjd-2, citk-2, lst-4, phkb-1, snpc-4, brf-1, set-16, ccr-4, tam-1,
srgp-1, sinh-1, smc-4, dog-1, tol-1, pqe-1, npp-7, rict-1, cip-2A, top-2, C33A11.2, prp-8, apc-17, rgr-1, scc-3, cbpl-1, C49F5.6, F12F6.1, lat-1, C01F1.6, R11D1.1, sin-3, viln-1, aph-1, rrf-2
